Organism: Danio rerio
Source: Gene Ontology annotations
Aspect: molecular function
Evidence codes: IBA biological aspect of ancestor; IEA electronic annotation

Genes annotated directly (3):
- ggt1a (gamma-glutamyltransferase 1a): enables, IEA; IBA
- ggt5a (gamma-glutamyltransferase 5a): enables, IEA; IBA
- si:dkey-222h21.12 (si:dkey-222h21.12): enables, IEA; IBA

Genes annotated directly: enables, IEA (6):
ggt1b, ggt1l2.1, ggt1l2.2, ggt5b, ggt7, si:ch73-236c18.3

GO term: glutathione gamma-glutamate hydrolase
Catalysis of the reaction: glutathione + H2O = L-cysteinylglycine + L-glutamate.
Identifier: GO:0036374
Synonyms: glutathione hydrolase activity
Parent terms: is a omega peptidase activity; is a threonine-type peptidase activity
